SLC1A1 (Homo sapiens): relations recorded in MSigDB transcription factor motif sets

SLC1A1 has its expression controlled by FOXO4; HNF1A; MAX; MYC; TCF3.